# ER to Golgi ceramide transport

Organism: Saccharomyces cerevisiae S288C
Source: Gene Ontology annotations
Aspect: biological process
Evidence codes: IBA biological aspect of ancestor; IEA electronic annotation; IMP mutant phenotype

The directed movement of a ceramide from the endoplasmic reticulum (ER) to the Golgi. Ceramides are a class of lipid composed of sphingosine linked to a fatty acid.

Genes annotated directly (9):
- KES1 (oxysterol-binding protein KES1): involved in, IMP PMID:24213531
- TCB2 (tricalbin): acts upstream of or within, IMP (has input ceramide) PMID:33205016 | involved in, IBA; IEA
- ARV1 (sterol homeostasis protein ARV1): involved in, IMP PMID:18287539
- NVJ2 (Nvj2p): involved in, IMP PMID:28011845; IBA
- TCB3 (Tcb3p): acts upstream of or within, IMP (has input ceramide) PMID:33205016 | involved in, IBA
- TCB1 (tricalbin): acts upstream of or within, IMP (has input ceramide) PMID:33205016 | involved in, IBA; IEA
- SVF1 (Svf1p): involved in, IMP PMID:36897280
- OSH2 (oxysterol-binding protein related protein OSH2): involved in, IMP PMID:24213531
- OSH3 (oxysterol-binding protein related protein OSH3): involved in, IMP PMID:24213531; IBA

Identifier: GO:0035621
Synonyms: endoplasmic reticulum to Golgi ceramide transport; ER to Golgi ceramide translocation; non-vesicular ceramide trafficking
Parent terms: is a intracellular lipid transport; is a ceramide transport
